TMC1 (Saccharomyces cerevisiae): relations recorded in curated interaction databases

TMC1 interacts with CCR4 (BioGRID) [PMID 29158339]; ECM2 (IntAct) [PMID 16554755]; NAB2 (BioGRID) [PMID 19840948]; SSA1 (IntAct) [PMID 19536198]; SSA2 (IntAct) [PMID 19536198].